# Anti-Basement Membrane Glomerulonephritis

Organism: Homo sapiens
Source: Harmonizome dataset DisGeNET Gene-Disease Associations
Set type: disease
Association: gene-disease associations curated from genetic association studies
Measurement: genetic association by data aggregation from genome-wide association and other genetic association studies

Genes (39):
- SELP (selectin P)
- MMP12 (matrix metallopeptidase 12)
- MIF (macrophage migration inhibitory factor)
- XCL1 (X-C motif chemokine ligand 1)
- IL4 (interleukin 4)
- PDCD1 (programmed cell death 1)
- CX3CL1 (C-X3-C motif chemokine ligand 1)
- AGTR1 (angiotensin II receptor type 1)
- CSF1 (colony stimulating factor 1)
- FCGR2A (Fc gamma receptor IIa)
- MAPK8 (mitogen-activated protein kinase 8)
- TNF (tumor necrosis factor)
- CCL2 (C-C motif chemokine ligand 2)
- IL1RN (interleukin 1 receptor antagonist)
- BCL2 (BCL2 apoptosis regulator)
- MAPK14 (mitogen-activated protein kinase 14)
- BAX (BCL2 associated X, apoptosis regulator)
- RAPGEF1 (Rap guanine nucleotide exchange factor 1)
- CXCL12 (C-X-C motif chemokine ligand 12)
- ITGA4 (integrin subunit alpha 4)
- CD40LG (CD40 ligand)
- CLU (clusterin)
- MMP14 (matrix metallopeptidase 14)
- NOS2 (nitric oxide synthase 2)
- PTK2B (protein tyrosine kinase 2 beta)
- CCL17 (C-C motif chemokine ligand 17)
- IL17A (interleukin 17A)
- CD80 (CD80 molecule)
- CCL5 (C-C motif chemokine ligand 5)
- CCL4 (C-C motif chemokine ligand 4)
- SYK (spleen associated tyrosine kinase)
- DUSP1 (dual specificity phosphatase 1)
- CSF1R (colony stimulating factor 1 receptor)
- SLIT2 (slit guidance ligand 2)
- CX3CR1 (C-X3-C motif chemokine receptor 1)
- IL10 (interleukin 10)
- IL1B (interleukin 1 beta)
- CCL22 (C-C motif chemokine ligand 22)
- AGT (angiotensinogen)

Link: https://www.disgenet.org/browser/0/1/0/C1332309
